Gene list: CD8+ T Cell Kidney Human
Species: Homo sapiens
Database: Enrichr library CellMarker 2024
Set type: marker genes of a cell type
Resource: http://bio-bigdata.hrbmu.edu.cn/CellMarker/

Genes (17):
- CD8A (CD8 subunit alpha)
- NCOR2 (nuclear receptor corepressor 2)
- IL7R (interleukin 7 receptor)
- CD3E (CD3 epsilon subunit of T-cell receptor complex)
- ITGAE (integrin subunit alpha E)
- GZMK (granzyme K)
- CTLA4 (cytotoxic T-lymphocyte associated protein 4)
- IFNG (interferon gamma)
- CD3D (CD3 delta subunit of T-cell receptor complex)
- TOX (thymocyte selection associated high mobility group box)
- MKI67 (marker of proliferation Ki-67)
- ENTPD1 (ectonucleoside triphosphate diphosphohydrolase 1)
- CD38 (CD38 molecule)
- PDCD1 (programmed cell death 1)
- CCR4 (C-C motif chemokine receptor 4)
- KLRG1 (killer cell lectin like receptor G1)
- CD69 (CD69 molecule)
